Organism: Caenorhabditis elegans
Source: WormEnrichr library Coexpression Predicted GO Biological Process 2018
Set type: genes predicted for the term from their co-expression with genes already linked to it

Genes (70):
- let-526 (ARID domain-containing protein)
- cdc-14 (Tyrosine-protein phosphatase cdc-14)
- mel-11 (cGMP-dependent protein kinase interacting domain-containing protein)
- plk-1 (Serine/threonine-protein kinase plk-1)
- unc-71 (Disintegrin and metalloproteinase domain-containing protein unc-71)
- let-418 (Protein let-418)
- lat-1 (Latrophilin-like protein 1)
- cdl-1 (Histone RNA hairpin-binding protein)
- top-2 (DNA topoisomerase 2 top-2)
- noca-1 (Non-centrosomal microtubule array protein 1)
- npp-10 (Nuclear pore complex protein Nup98)
- efl-1 (E2F/DP family winged-helix DNA-binding domain-containing protein)
- unc-59 (Septin)
- wee-1.3 (Membrane-associated tyrosine- and threonine-specific cdc2-inhibitory kinase wee-1.3)
- pqe-1 (Putative RNA exonuclease pqe-1)
- phf-10 (PHD finger protein 10;PHD-type domain-containing protein)
- hcp-6 (Condensin-2 complex subunit hcp-6)
- dpff-1 (Zinc finger protein dpff-1)
- tim-1 (Protein timeless homolog)
- sup-17 (Disintegrin and metalloproteinase domain-containing protein 10 homolog)
- spdl-1 (Spindly-like protein spdl-1)
- tam-1 (RING-type domain-containing protein)
- apr-1 (Adenomatous polyposis coli protein;Adenomatous polyposis coli protein-related protein 1)
- mes-4 (Histone-lysine N-methyltransferase mes-4)
- mbk-2 (Dual specificity tyrosine-phosphorylation-regulated kinase mbk-2)
- emb-5 (Suppressor of Ty 6 homolog)
- lin-36 (Protein lin-36)
- wnk-1 (Serine/threonine-protein kinase WNK)
- hcp-1 (HoloCentric chromosome binding Protein)
- hmp-1 (Alpha-catenin-like protein hmp-1;Vinculin)
- capg-1 (Condensin complex subunit capg-1)
- hel-1 (Spliceosome RNA helicase DDX39B homolog)
- isw-1 (Chromatin-remodeling complex ATPase chain isw-1)
- mcm-7 (DNA replication licensing factor MCM7)
- panl-3 (PAN2-PAN3 deadenylation complex subunit PAN3)
- sur-2 (Mediator of RNA polymerase II transcription subunit 23)
- cyk-4 (Rac GTPase-activating protein 1)
- hda-1 (Histone deacetylase 1)
- cbp-1 (Protein cbp-1)
- let-711 (CCR4-NOT transcription complex subunit let-711)
- ced-4 (Cell death protein 4)
- unc-40 (Netrin receptor unc-40)
- vab-1 (Ephrin receptor 1)
- mcd-1 (Modifier of cell death)
- cht-1 (putative endochitinase)
- scc-3 (Cohesin subunit scc-3)
- alg-2 (Protein argonaute-1)
- smc-4 (Structural maintenance of chromosomes protein 4)
- ani-1 (Anillin-like protein 1)
- ced-9 (Apoptosis regulator ced-9)
- ulp-2 (Ubiquitin-like protease 2;Ubiquitin-like protease family profile domain-containing protein)
- dsh-2 (DiSHevelled related)
- pig-1 (Maternal embryonic leucine zipper kinase)
- scc-1 (Sister chromatid cohesion protein 1)
- pole-1 (DNA polymerase epsilon catalytic subunit)
- cya-1 (G2/mitotic-specific cyclin-A1)
- mep-1 (MOG interacting and ectopic P-granules protein 1)
- srgp-1 (Rho-GAP domain-containing protein)
- lin-54 (CRC domain-containing protein;Protein lin-54)
- zen-4 (Kinesin-like protein)
- lex-1 (Tat-binding homolog 7)
- cdt-1 (CDT1 Geminin-binding domain-containing protein)
- orc-1 (Origin recognition complex subunit 1)
- him-1 (Structural maintenance of chromosomes protein 1)
- icp-1 (Inner centromere protein ARK-binding domain-containing protein)
- swsn-2.2 (SWI/SNF chromatin-remodeling accessory subunit 2)
- cnt-2 (Arf-GAP with ANK repeat and PH domain-containing protein cnt-2)
- tlk-1 (Protein kinase domain-containing protein;Serine/threonine-protein kinase tousled-like 1)
- cdc-25.2 (M-phase inducer phosphatase;M-phase inducer phosphatase cdc-25.2)
- pbrm-1 (Bromo domain-containing protein;HMG box domain-containing protein)

Gene set: regulation of cell division (GO:0051302)
